Organism: Mus musculus
Source: miEAA, miRWalk GO mature

microRNAs (30):
mmu-miR-124-3p, mmu-miR-30e-5p, mmu-miR-425-5p, mmu-miR-541-5p, mmu-miR-181b-5p, mmu-miR-181a-5p, mmu-let-7b-5p, mmu-miR-296-5p, mmu-miR-15a-5p, mmu-miR-9-5p, mmu-miR-301b-3p, mmu-miR-362-5p, mmu-miR-223-3p, mmu-miR-149-5p, mmu-miR-29b-3p, mmu-miR-122-5p, mmu-miR-17-5p, mmu-miR-297a-5p, mmu-miR-190a-5p, mmu-miR-324-3p, mmu-miR-340-5p, mmu-miR-29a-3p, mmu-miR-451a, mmu-miR-758-3p, mmu-miR-34b-5p,
mmu-miR-24-3p, mmu-miR-7b-5p, mmu-miR-136-5p, mmu-miR-19b-3p, mmu-miR-26a-5p

microRNA set: GO0015031 protein transport
